RNA-binding protein and cell line: DDX52 HepG2
Species: Homo sapiens
Database: ENCODE eCLIP, as collected in the RBP Gene Set Collection v1.0
Content: genes whose RNA carries reproducible eCLIP peaks of the protein in the named cell line

Bound RNAs (87):
SEPTIN9, MATN3, RNU6-32P, DEAF1, OPA1, ZNF91, RORA, EIF4A2, HHAT, PTP4A1, TNKS, PLCXD1, CHDH, PTTG1IP, KLHDC2, GAS5, MIR1248, WDR4, DHFR, FLNB, NKD1, PTPRN2, EDA, GPC3, SCD,
DHRS3, EHBP1, CMIP, SEC14L1, RXRA, TSPEAR-AS1, THAP9-AS1, AHNAK, ASPSCR1, RILPL1, GNL3, FAM120B, ASMTL-AS1, ZFPM1, CHST15, VEGFA, SLC25A5, CALM3, PTPRF, TMEM181, BDH1, STK25, SCARNA7, SNORA81, CYP4F3,
SNORD3B-1, TOM1, COX4I1, PEPD, ASXL1, KANK1, CTNNB1, RERE, TMBIM6, SPIRE2, ASGR1, RNU6-9, ANKRD11, STT3A, RFC1, AKR1C1, ZFHX4-AS1, GLB1, SLC39A14, ZGPAT, FGA, TTYH3, LRP5, SEC31A, 5S_rRNA,
KPNA4, RNA5SP481, SKI, VMP1, UICLM, ST6GAL1, RPH3AL, ERCC1, ACER3, RPL27, F7, YWHAH-AS1
